Group 3 Innate Lymphoid cell - Skin
Homo sapiens, Enrichr library HuBMAP ASCTplusB augmented 2022

Set type: marker genes of a cell type
Resource: https://hubmapconsortium.github.io/ccf-asct-reporter/

Genes (103):
ACER1 ADAD2 ADGRF2P ALOX12B ALOX5AP ARG1 ASPG ATP13A4 ATP13A5 AZGP1 AZGP1P1 BATF BIN2 BSPRY CCR5 CD2 CD247 CD3D CD3E CD40LG CD48 CD5 CD52 CD53 CD69
CEACAM21 CST7 CTLA4 CXCR3 CYP4F22 CYTIP DOK2 FLG2 GGT6 GIMAP4 GIMAP5 GIMAP6 GIMAP7 GNLY GPR171 GRAP2 GZMA GZMH GZMK HLF ICOS IKZF1 IL10RA IL18RAP IL2RG
ITGAL JAML KLRB1 LCE2B LCK LCP2 LINGO4 LORICRIN NCAM1 NCF4 NKG7 NKPD1 P2RY10 PARVG PNPLA1 POF1B POU2F3 PRF1 PSAPL1 PTPRCAP RASAL1 RASAL3 RORC SAMSN1 SASH3
SCNN1B SELL SH2D1A SIRPG SIT1 SKAP1 SLA SLAMF1 SLC46A2 SLC5A1 SNX20 TGM5 TIGIT TMEM273 TMPRSS13 TNFSF8 TRAC TRAT1 TRBC1 TRBV20-1 TRDC TRGC1 TRGC2 TRPV6 UBASH3A
XCR1 XKRX ZNF831
